Relations of Homo sapiens PDCD10 in MSigDB transcription factor motif sets, through Pathway Commons

PDCD10 has its expression controlled by CUX1; ETS2; IRF1; KAT2B; LEF1; MAZ; PAX4; PAX6; SP1; SREBF1; STAT6; TAL1; TCF3; TCF4; ZNF384.